GO term: p53 binding
Organism: Gallus gallus
Source: Gene Ontology annotations
Aspect: molecular function
Evidence codes: IBA biological aspect of ancestor; IEA electronic annotation; ISS sequence or structural similarity
Binding to one of the p53 family of proteins.
Identifier: GO:0002039
Parent terms: is a protein binding

Genes annotated directly (5):
- PPP1R13B (protein phosphatase 1 regulatory subunit 13B): enables, IEA; IBA
- STK11 (serine/threonine kinase 11): enables, IEA; ISS
- TAF3 (TATA-box binding protein associated factor 3): enables, IBA; IEA
- TP53BP2 (tumor protein p53 binding protein 2): enables, IEA; IBA
- USP10 (ubiquitin specific peptidase 10): enables, ISS

Genes annotated directly: enables, IEA (46):
A0A8V0XAB0, A0A8V0ZDM1, ANKRD1, AXIN1, BLM, BRCA1, BRD7, CDKN2AIP, CREBBP, DUSP26, EHMT1, EP300, GLTSCR2, HDAC1, HIF1A, HSPD1, HTT, KDM1A, KDM8, MAPKAPK5, MDM2, MSX1, MUL1, NTRK3, NUAK1,
PLK3, POU4F2, PRMT5, PTTG1IP, RCHY1, RFFL, RFWD3, RNF20, RNF34, SETD7, SIRT1, SMARCA4, SMARCB1, SMYD2, TAF9, TP53BP1, TP73, TRIAP1, TRIM24, TRIM29, ZNF385A
